Syndecan-2-mediated signaling events
Homo sapiens, Harmonizome dataset PID Pathways

Link: http://public.ndexbio.org/#/network/fe05ead7-6195-11e5-8ac5-06603eb7f303
Set type: pathway
Association: protein-pathway associations from curated pathways
Measurement: association by literature curation

Genes (33):
CSF2, EZR, FN1, MAPK8, PRKCD, ITGA5, MAPK1, CASP3, SDC2, ITGB1, SRC, ITGA2, SDCBP, MMP2, RASA1, TRAPPC4, EPHB2, LAMA1, HRAS, EPB41, TGFB1, RACK1, BAX, NF1, TNFRSF13B,
MAPK3, KNG1, LAMA3, PRKACA, CXCL8, CAV2, CASK, RHOA
